FUNDC2 (Homo sapiens): relations recorded in curated interaction databases

FUNDC2 interacts with AKAP1 (BioGRID) [PMID 34079125]; ALDH1A1 (BioGRID) [PMID 33961781]; ANKRD13C (BioGRID) [PMID 33961781]; ANXA8 (BioGRID) [PMID 33961781]; AQP6 (IntAct/BioGRID) [PMID 32296183]; ARL13B (IntAct/BioGRID) [PMID 32296183]; ARL15 (IntAct/BioGRID/HPRD) [PMID 16169070]; ASCC2 (IntAct/BioGRID/HPRD) [PMID 16169070]; ATP13A2 (IntAct/BioGRID) [PMID 22645275]; BCL2L1 (BioGRID) [PMID 33961781]; C20orf141 (BioGRID) [PMID 33961781]; CALML3 (BioGRID) [PMID 33961781]; CALML5 (BioGRID) [PMID 33961781]; CD79A (IntAct/BioGRID) [PMID 32296183]; CIDEB (IntAct/BioGRID) [PMID 32296183]; CMTM5 (BioGRID) [PMID 33961781]; COQ9 (BioGRID) [PMID 27499296]; COX20 (IntAct/BioGRID) [PMID 32296183]; CRB3 (IntAct/BioGRID) [PMID 32296183]; CYB5R3 (IntAct/BioGRID) [PMID 32296183, 33961781]; DHCR24 (IntAct/BioGRID) [PMID 26186194, 28514442]; DNAJC7 (IntAct/BioGRID) [PMID 28514442]; EBP (IntAct/BioGRID) [PMID 32296183]; EIF6 (BioGRID/HPRD) [PMID 16169070]; ERGIC2 (BioGRID) [PMID 33961781].
FUNDC2 interacts with EVI2B (IntAct/BioGRID) [PMID 32296183]; FAF2 (IntAct/BioGRID) [PMID 26186194, 28514442, 33961781]; FCER1G (BioGRID) [PMID 32296183]; FGF14 (IntAct/BioGRID) [PMID 32296183]; FPR2 (IntAct/BioGRID) [PMID 28514442, 33961781]; FUNDC1 (IntAct/BioGRID) [PMID 26186194, 28514442, 33961781]; FUNDC2P2 (BioGRID) [PMID 33961781]; GLUL (BioGRID) [PMID 33961781]; GOLT1B (IntAct/BioGRID) [PMID 26496610]; GPR152 (IntAct/BioGRID) [PMID 32296183]; GPX1 (BioGRID) [PMID 33961781]; HK3 (BioGRID) [PMID 33961781]; HRAS (IntAct) [PMID 30194290]; IFITM1 (BioGRID) [PMID 33961781]; IFITM3 (BioGRID) [PMID 33961781]; IST1 (BioGRID) [PMID 33961781]; ITGB3BP (IntAct) [PMID 16169070]; KCNJ6 (IntAct/BioGRID) [PMID 32296183]; KIR2DL3 (IntAct/BioGRID) [PMID 32296183]; KRAS (IntAct/BioGRID) [PMID 30194290]; LGALS7 (BioGRID) [PMID 33961781]; LGALS7B (BioGRID) [PMID 33961781]; MAPK6 (IntAct/BioGRID) [PMID 26972000]; METTL9 (BioGRID) [PMID 33961781]; MFN1 (BioGRID) [PMID 33961781].
FUNDC2 interacts with MFSD14B (IntAct/BioGRID) [PMID 32296183]; MGST3 (IntAct/BioGRID) [PMID 32296183]; MOV10 (BioGRID) [PMID 22658674]; MRTFA (IntAct/BioGRID) [PMID 30021884]; MTCH1 (BioGRID) [PMID 32877691]; MTCH2 (BioGRID) [PMID 32877691]; MZB1 (BioGRID) [PMID 33961781]; NACA (IntAct/BioGRID/HPRD) [PMID 16169070]; NEK2 (IntAct/BioGRID) [PMID 30021884]; NRAS (IntAct) [PMID 30194290]; NSF (IntAct/BioGRID/HPRD) [PMID 16169070]; NUDT21 (IntAct/BioGRID) [PMID 21900206]; NXF1 (BioGRID) [PMID 22658674]; OCIAD1 (BioGRID) [PMID 27499296, 32877691]; PCNA (IntAct) [PMID 26030842]; PPP2R5A (BioGRID) [PMID 33961781]; PPP2R5B (BioGRID) [PMID 33961781]; PSMD10 (BioGRID) [PMID 33961781]; RBM15 (BioGRID) [PMID 30021884]; REEP4 (IntAct/BioGRID) [PMID 32296183]; RETREG3 (IntAct/BioGRID) [PMID 32296183]; RGS1 (IntAct/BioGRID/HPRD) [PMID 16169070]; RHOT2 (BioGRID) [PMID 32877691]; RNASE7 (BioGRID) [PMID 33961781]; S100A7 (BioGRID) [PMID 33961781].
FUNDC2 interacts with S100A7A (BioGRID) [PMID 33961781]; SAT1 (IntAct/BioGRID/HPRD) [PMID 16169070]; SDR16C5 (IntAct/BioGRID) [PMID 32296183]; SEC11C (IntAct/BioGRID) [PMID 28514442, 33961781]; SEC62 (BioGRID) [PMID 26186194]; SERPINA1 (BioGRID) [PMID 33961781]; SERPINB3 (BioGRID) [PMID 33961781]; SERPINB4 (BioGRID) [PMID 33961781]; SHMT2 (BioGRID) [PMID 22658674]; SLC10A6 (IntAct/BioGRID) [PMID 32296183]; SLC16A10 (IntAct/BioGRID) [PMID 32296183]; SLC18A2 (BioGRID) [PMID 33961781]; SLC25A46 (BioGRID) [PMID 28057766, 32877691]; SLC66A2 (IntAct/BioGRID) [PMID 32296183]; STOM (IntAct/BioGRID) [PMID 32296183]; SYT2 (IntAct/BioGRID) [PMID 32296183]; TMEM128 (IntAct/BioGRID) [PMID 28514442]; TMEM154 (IntAct/BioGRID) [PMID 32296183]; TMEM68 (BioGRID) [PMID 33961781]; TMX2 (IntAct/BioGRID) [PMID 32296183]; TP53I3 (IntAct/BioGRID/HPRD) [PMID 16169070]; TYMP (BioGRID) [PMID 33961781]; USP13 (IntAct/BioGRID/HPRD) [PMID 16169070].